Asbestosis
Homo sapiens, Enrichr library Rare Diseases GeneRIF ARCHS4 Predictions

Set type: genes associated with a disease
Resource: https://www.ncbi.nlm.nih.gov/gene/about-generif

Genes (200):
IL1RN, TLR2, SRC, C1QA, CTSZ, TYMP, TMEM127, PILRA, ARHGEF11, PI4K2B, SLC2A6, IL10, SLC15A3, TICAM1, SERPINB2, IFNGR2, INSIG1, CREG1, TNFRSF1B, XXBAC-BPG116M5.17, TMBIM1, CXCL8, EMILIN2, PIM3, SIRPA,
OASL, CXCL16, GRAMD1A, IL27, OLR1, SLC43A2, NFKB2, HEXB, TNFAIP8, TNIP1, TOM1, GPR84, CAPZB, ANXA11, PLEKHO2, FOLR2, NPL, GRN, ELL, PTGS2, G0S2, CASP5, B4GALT5, ICAM1, CD68,
ARHGAP31, PPIF, PIK3R5, IL6, LAP3, STX11, ACOD1, SIGLEC9, ABCD1, AC013444.1, CH507-9B2.1, PLEKHM2, IL1A, IL1B, TRAF1, SQOR, CXCL2, STAT5A, PFKFB3, LAMP1, IRF5, BCL3, NPC2, CCRL2, TRIP10,
PLEK, CSF3, CD40, PLAUR, CYP27B1, SNX9, CCL3L3, STK40, SOCS3, IER3, RELB, AQP9, SBNO2, GAA, FTL, RNF19B, IRAK2, IL10RA, TNFSF9, DHX58, IL15RA, NIPAL4, CHMP4B, ELF4, OGFR,
GBP2, NFKB1, RAB35, PRKCD, SLC43A3, GM2A, CXCL3, VASP, C3AR1, TRIM25, KMO, ATP13A3, SPHK1, RHOG, EPOP, BATF2, UNC93B1, MAPKAPK2, TNF, LILRB2, MAFG, C1QC, HELZ2, ACP5, BCL2A1,
SLAMF1, NUCB1, RAB20, LILRB4, CCR5, EHD1, NINJ1, LGMN, RASL11A, PDGFB, AP5B1, FFAR3, CAPG, CEBPB, FCGRT, DENND5A, DRAM1, PIK3AP1, MGAT1, MSC, TNIP3, TNFAIP2, ZC3H12A, DUSP5, CTSD,
MAP2K3, LILRB5, FOSL2, IFIH1, RAB5C, LITAF, OSCAR, ADPRH, RAB7B, CTSH, SOCS1, AMPD3, USP12, METRNL, KCNN4, GPR132, MYO9B, LACTB, MMP19, ABTB2, RIPK1, SIGLEC1, FLVCR2, SLAMF7, LGALS9,
PSAP, CLCF1, MMP9, SDF4, MAN2B1, ACSL1, RNASE1, PTPN1, SPSB1, FTH1, TAP1, NFKBIE, NEURL3, HCK, GRINA, CD274, CD163, TFE3, CTSB, ARHGEF2, MOB3C, RAPGEF1, SOD2, ADORA2A, PML
